Organism: Homo sapiens
Source: Enrichr library Rummagene transcription factors
Set type: gene sets mined from supplementary tables of open-access papers
Resource: https://rummagene.com/

Genes (1523):
PIK3R3, PSME3, COMMD4, TUBB, NDUFAB1, RFNG, BEX1, TMSB4X, ATP5MK, TFIP11, PROCA1, IFRD2, SFRP4, CTAGE1, STX17, TDRP, LRRCC1, SH3GLB1, SLC26A6, BYSL, METAP1D, TCF12, DCLK1, TRPC1, CD2BP2,
LGR6, NPAS3, CRELD2, ZCWPW1, STC2, HGH1, SCN11A, KIF1C, ZNF274, ALG10B, TMEM182, TMSB10, DDTL, FLRT1, ARMC6, TUBB2A, PSMB3, NCS1, PCM1, FPGS, TSHZ2, CELF4, SLC61A1, STK33, TUBB4B,
UFC1, TFDP1, HSP90AA1, LSM3, MYO3A, ENDOG, HOXD8, MRPL41, TMEM126B, DNAI4, ATG16L2, HSPBP1, CEP44, CYP46A1, SUMO3, SACK1D, GTF3C6, SNRPE, AP1S3, CHPF, PHF7, DTX3, MTHFD2, PNP, PRELID1,
DTNA, SVIP, HERPUD1, CAPG, UCN, H1-0, MAP1A, BNIP3L, FARSA, ACTB, CCT6A, ESS2, TMEM267, CLGN, DPY19L2P1, ATP6V0E1, GTF2I, PTOV1, VDAC3, DHDDS, DNAJC1, SH3BGRL3, ENO1, TSHZ3, SRSF7,
CREB3L4, FBXO4, DOC2A, NUCLEOLIN, ARMC5, FBXW8, RRP36, DMXL2, SLC25A32, GCDH, COA3, KIAA0408, SOD1, FZD6, DZIP3, COMT, C5, CCNB1IP1, SLC25A4, GAB4, NOP9, WNK4, BHLHE41, CENPX, PLCXD1,
IGF2BP2, TYW1B, OARD1, SRM, OPA3, TMEM179, TAX1BP3, PRKD2, EFHC1, SCAMP3, TTC28, HAUS7, NSDHL, RHOB, CTAGE9, HSD17B6, NDUFS6, EIF3B, CBR1, MAT2A, YWHAG, ST6GALNAC4, ORMDL2, DHRS2, SCMH1,
BRSK1, GM2A, BSDC1, MRPL14, PLCB1, MROH1, ALPK1, POLR3C, LRRC3, ZMYM1, PUS1, RANBP1, MAEA, PPP2R3B, TPRG1L, SYCP2, COX7A2P2, VWA1, F8, PRKAB2, FASN, CYCS, APLF, ZFAND3, CEBPB,
GRWD1, TTLL1, MRPS7, POLR3H, DPY19L2P2, METTL13, CFAP53, MCAT, KLF12, PRDX3, ABHD17A, KIZ, TTC38, CAVIN1, PFAS, CACNA2D1, DET1, NCOA7, ZNF687, ANTXR2, CRTAC1, EHD4, MYL6, NHS, NAA11,
REPS2, CTF1, RRM2B, CEBPG, TRIM13, PRSS27, FAXDC2, NBEA, ALG3, HRK, CCND1, BMP2, SLC25A10, KHDC1L, EIF1, SCARB1, MAGEA9B, ZRANB3, CTSV, UFL1, ARRDC3, PLEKHB2, HSBP1, TMEM161A, ALDH1B1,
GABBR1, DDX23, SAMHD1, ZDBF2, IQGAP3, RAB28, BEX2, YPEL5, HARS1, CSTB, EFNA1, GDAP1, IFT88, ATP6V1E1, CA2, CEP63, PGP, TUFM, DNAJC22, ZNF585A, FUCA1, TRMT9B, ATP6V0D1, ZDHHC16, NOL6,
ACACA, RNASEH2C, EPS8L2, ATP5MJ, GNG4, CTNNB1, RHOBTB1, WDR4, JDP2, MOSPD2, FKBP4, FGFRL1, TBL1X, PCNX2, CNPY1, POLR1G, CISD3, ATP5MC1, LONP1, SLC25A17, SIRT7, PPRC1, FBLL1, HMGN3, SP140L,
MFN1, SLC6A9, SNAPC1, ZNF484, CFAP68, ARPC5, HEXIM1, DNAJA1, CACYBP, STXBP6, SLC7A1, ZWINT, KCNB1, TOMM22, NDUFC2, HLA-DMB, ENKD1, SLC25A39, CCDC32, FSTL4, KMT2A, NDUFA1, SRSF3, CRADD, IARS1,
PCED1A, RASEF, AKAP3, ZDHHC3, PPAN-P2RY11, SLC27A4, SPPL2B, CDK5, KCTD19, CENPW, TPRN, EBPL, EARS2, SPEN, NFIB, FDPS, MAGEA4, CABLES1, PAX9, FGF9, DLAT, PARP1, PTER, PTGES3, ARHGDIA,
UTP15, POM121C, PRDX4, NDUFC2-KCTD14, LRRC8D, SCLY, HSPA8, GMDS, MFSD2A, POR, JMJD6, HSP90AB1, RFX3, BASP1, ANKRD13D, ATP5ME, ACTA2, SESN2, MSRB1, ZNF471, SCAMP2, CMTM6, GLIPR2, CCDC68, SDF4,
TATDN2, TMEM91, WDR3, GAB2, LRRIQ3, MAGEA8, B4GALNT1, TPST2, REEP6, POLE4, NEU1, RASL10B, TXNL4A, CNIH2, CCT3, TXNDC17, SLC24A1, ADCY7, RBM19, TMEM177, BACH2, PYROXD1, TRIM66, CTAGE15, FLT1,
AGA, CFAP43, ABHD14B, AARS1, TFDP3, IMMP2L, TRNAU1AP, OGT, LAMTOR4, PSMD1, MAGEA3, DAZAP2, ISG20L2, TIMM23, WSB2, TOMM5, PCDH17, CAP1, SLC41A3, ATOX1, PYCR3, LRRIQ1, ZDHHC11B, CTAGE8, KPNA2,
CACNA1C, ELOVL6, IQCH, C1RL, DTX4, SLC52A2, ATG16L1, RIMS3, STAT1, RCC1L, DNHD1, ID4, CHID1, CHCHD7, DNAJB1, AHI1, CITED1, POLR1C, MRPL9, EPHA5, JPT1, CCDC28B, FDFT1, GSTP1, CBX1,
TCP1, ZNF711, HSP90AB3P, GINS1, GABPB2, WIPF3, CTU2, HOXC4, HSPH1, TNKS, CREB5, MYO1C, MT1X, DNAJC30, TIPRL, TIMM17A, NAV2, TPI1, IMP4, METTL15P1, PRPF31, CPS1, SPATA18, SLC12A9, GNAI2,
INTS5, GDF15, NMU, ATXN1, SHC2, DNAL4, ZNF32, PARD3B, NTMT1, CREBRF, DAPK2, PCDHB14, VLDLR, IDNK, TMEM50B, PMPCA, DSC3, MTARC1, TBX18, RGMB, THBS3, GALNS, CCDC122, KRCC1, COL18A1,
TRIM44, VCP, LSM10, SPEF2, LTBP4, SH3KBP1, NUDC, NEU3, PRMT1, ALG9, DEGS2, ZNHIT2, NDUFAF5, DLG4, GLA, PPM1M, ATP2A2, BCAT1, CACNG6, SEC13, IFT74, NR2F6, BRAT1, EIF5AL1, SHMT2,
SLC2A1, YJEFN3, CCNQ, SNRPGP15, SNRNP25, TRUB2, DPP3, RAD50, ATG10, AMZ2, ASL, STC1, DEF8, HSP90AA4P, CNTNAP3C, RPS6KA2, LHX2, SHPK, SPACA9, CHTF18, STIP1, PSAT1, INSIG1, CCDC50, MDM4,
WWOX, ARSG, ANKRD31, SDHB, SEMA3B, G0S2, POM121, KIF1A, SHQ1, TCF7, FUOM, CRY1, MICOS13, DPH2, PLA2G6, ARB2A, SNRPD2, CCNB1, FOXP2, SECISBP2, HMGCR, AKR7L, ZMAT1, FAN1, RETREG2,
CALR, TUBA1B, SETD7, NAGPA, PYROXD2, KIF27, BZW2, PHF21A, HMMR, AGAP1, EXOSC7, DAD1, CCDC18, UNC5CL, GNAO1, SLC25A11, CTAGE4, NQO2, FAM167A, RAB5IF, WDR46, METTL25B, FEZ1, TIMM8B, ZDHHC11,
ACTR1B, PCLAF, LIPE, MRPL19, INSM1, KHDC1, RUSF1, KIF20A, ABCF2, DRC8, ZNF582, CATSPER2, SELENOM, LACTB, LAMB2, ZFP90, DCTPP1, HNRNPAB, YIPF4, GPATCH4, USP40, AURKAIP1, SLC1A4, ICA1, TALDO1,
PSMB5, LRP1, CTSA, TMEM106B, INPP5J, PSMA2, SMC1B, SLC6A8, NUP37, ZNF593, MAGEA9, ZDHHC22, NUPR1, HSPA1B, CECR2, SDC4, CNN2, AFF3, SQLE, NSUN2, PAQR6, MYORG, LYPLA2, MED13L, CTAGE6,
FYN, POM121B, PAN2, PAICS, PRRT2, RAB32, SCLT1, JPT2, HMGB1, DCXR, ARPC1B, MAPK10, DNAH17, INCENP, LDLR, TUBB6, INHBE, HSPA4, TBC1D16, SELENOW, DENND2A, CDRT4, CDK5R2, VEGFA, CNTNAP3B,
RORA, ATAD3C, MAGEA11, BORCS8, ANKRA2, SLC25A5, ICMT, DNAAF11, HOXC13, CKB, PPIA, ATP5IF1, NDUFB1, PKD1, FASTKD4, PAK1IP1, NUDT9, BBOF1, TMEM97, PSMD12, PLOD1, ATAD3A, NHERF1, TRAPPC2L, DBI,
CLN6, TCEA2, CCDC86, LAMTOR1, R3HDM2, DEXI, GABBR2, MRPL3, MTX3, POLR2H, KRI1, ARHGEF9, BCAS3, PPARGC1B, SLFN5, JUNB, MED21, LMO4, RAB29, UQCRHL, NOP10, TRIB3, CAMK2N1, ZBTB8A, CYB5A,
TEDC2, HLCS, AAR2, CLUH, BCL11B, RYR2, DHCR24, HRAS, URB1, ABT1, ZSWIM7, TMED9, EIF4G1, RGS5, SNRPF, AGTPBP1, S100A13, TSTD2, SENP6, NAGA, STMND1, NEDD8, FOXO4, IGF2, ZFP62,
ERCC2, PDCD4, MACROH2A2, ZNF280D, RRP9, CATSPERE, SOS2, EIF5A, TSC22D3, UACA, EIF4E2, SH2D3C, L1CAM, LYRM9, CHD5, FAM228B, DCT, NTHL1, TEDC1, NRGN, PUSL1, NDUFA3, CEP290, ANK2, NDUFB8,
UAP1, AP3B2, PPAN, TEAD1, TIMM13, BLTP3A, PRDX1, UQCRQ, PCK2, ATF3, FN3KRP, HSPA13, CHGA, NOL3, ISG15, OST4, ICA1L, PAX5, MRPL28, ASNS, GNPDA1, PTPN13, PDK3, SF3A3, PIF1,
REEP5, MIA2, TOX2, CRYZL1, TLCD3B, NUDT1, TTC34, STKLD1, CORO1B, CA8, PNPLA2, FUZ, PTGES2, ASB6, SLCO3A1, NELFB, AHSA1, TRAF4, NUP188, TARBP1, CD70, SRRD, DDI2, HOXB9, LETM1,
ATP6V1E2, CA5B, PAFAH1B3, TMEM59L, PARK7, TAS2R4, DCAF10, PIGP, CDH2, CTH, CUEDC1, FXN, SPAG16, PAG1, LRP1B, TRAPPC6A, XBP1, IRS2, DYNLL1, BEND6, MVK, TFRC, DNAI7, DMC1, UBAP2L,
SEMA4A, MAP1B, IDH1, NIPAL2, BORCS7, CDC42BPA, PLCB4, PEX5L, EXOSC4, HMOX2, PMP22, RAD51AP2, ATG9A, CHST12, ROMO1, GFPT1, SPRING1, NME1, NLGN1, INHBA, TCTN1, WDR31, PEMT, NPTX1, VPS52,
CAMTA2, CD59, POP5, PGRMC1, PDGFA, HLF, KCNMA1, PTPRF, CCNE1, FAHD2A, MSMO1, PNRC1, AP5B1, ADAMTS13, ACOT11, MRPS27, STAG2, DPP9, ABCF1, MCRIP2, ZNF76, POLR2K, RIMS2, RFLNB, COQ5,
SULT4A1, GLMP, SLC22A15, PSMA3, ONECUT3, SLX4IP, HSPE1, AP3S2, BLVRA, RTKN, TCEA1, RPUSD1, LRP12, MFAP3L, PDE4A, LFNG, SYT14, ITIH4, SMIM12, MR1, TPM2, HNRNPLL, POP4, SNAP91, MAP2,
CUL4A, CHGB, MYO15B, PHF21B, TMEM42, BIN1, KCTD15, RGP1, NCAM1, SDHA, VDAC1, COX14, EMG1, RBM41, NUTF2, YPEL3, PDE4C, HMGCS1, KDM7A, XPOT, VRK3, NEFM, PPP1R15A, GLIPR1L2, DCAF11,
MAPKAPK3, NHP2, STARD7, TMEM208, HIRIP3, SP140, IPO4, HES1, LEPR, COX7A2, DCLRE1A, DDR2, DHX30, VPS25, UNC5B, TBC1D32, FAM227A, CEACAM19, ZNF354A, TTLL3, RARB, ARHGEF2, TWNK, EFCAB6, FIS1,
SLC39A10, EBF4, SLC25A42, THSD7A, ROR2, FGFR3, ULBP2, PMFBP1, PTCD2, COMMD5, GRB10, FASTKD5, KLF6, METTL15, GOT2, NDUFA2, GAL, NDUFS5, SPSB3, AJUBA, ROBO3, GRIP2, GYPC, NDC80, PET100,
MRPL21, PPIF, CUTA, ZNF268, CLHC1, SYNE1, MGAT1, ZNF521, PUS3, SCN3B, PIMREG, PRDX6, ACTG1, IFT38, CUBN, SIVA1, NOXRED1, RPRM, VKORC1L1, BCAP31, EFTUD2, TSLIG3A, LRCH2, UQCR10, SH3BGR,
TRMU, FABP5P3, PRPF4, TYW1, PPM1N, PBX1, SPATA17, SDCCAG8, CFAP44, PLEC, DHX37, BEST1, GADD45GIP1, DDT, ZNF853, RAD23A, HSF2BP, VAPB, DIPK1B, HES7, RBM12, COL2A1, CACNA1B, DDX54, SDF2L1,
MOSMO, VMA21, KATNAL2, CCDC82, GDAP1L1, ZFAND1, CYB5B, TBCK, TMEM132B, MPV17L2, NOC2L, SLC7A3, CRMP1, MRPL23, CCDC30, FHOD1, TMEM38A, SIDT2, UBA1, BCR, CCNB3, FABP5, EXOSC8, TUBB4A, FEN1,
APRT, ODAD4, SAMD11, WDR77, PLEKHG1, UNKL, UBALD1, DOK1, CFAP97, TMEM87B, MT2A, NOP16, NEIL1, EMC8, SFRP1, TUBA1A, GUCY1A2, CCDC15, PDE7A, BCL2L12, WTIP, FAT3, LRPAP1, CIRBP, COX7C,
MVP, SHOX2, RRP1, STX16, AKR7A2, OPTN, PES1, MIEN1, MSRB2, HHIP, FRMD3, ARPC4, PSMD7, ACLY, SLC5A6, FGGY, TRIP13, ELOA, PLPPR2, METTL26, TMEM178B, ZBTB25, UTP20, SPECC1L, CANT1,
IRF2BP2, ZC4H2, ARPIN, TUSC2, BRMS1, TIMM10, CISD1, VAMP8, SRRT, CYFIP2, TRMT112, AHRR, ECHS1, TTLL12, SPOUT1, TUBA1C, SIRT5, DUS3L, PLEKHG4, SLC38A12, SLC44A5, POMP, SETBP1, TEX15, FRMD8P1,
PHF23, MDN1, ATF6, NCLN, ADI1, RGS7BP, GTPBP2, DOCK3, ARRDC4, MAN2A2, ZNF688, WASHC3, BBC3, LPP, SFMBT2, PCBP4, PTP4A3, ELOVL4, NOS1AP, STEAP2, PDK1, DDX39A, HACE1, ECI2, MRPL27,
ABRACL, MRPL4, CAPN15, CFL1, PITPNA, TIMM23B, SLC43A1, CLDN15, CLIC4, CARS1, KCNT2, IMPDH1, EN2, G6PD, ACAT2, VIM, JMY, LRP8, FHIT, DRAM2, ERG28, CHRM3, PARP6, UQCRH, MRTO4,
MLLT11, NOP56, ELP5, PABPC1, PRDM16, EBP, ARHGEF10L, CD320, USB1, LARS2, ARMH4, LARP6, RAN, CFAP70, GRPEL1, PTRH2, C1QTNF6, ZNF536, CPEB1, TBL1Y, AKNA, IL17RA, COL7A1, SLC25A1, PSMA5,
CCT6B, RAB1B, CALCOCO2, RRP7BP, ANKRD34A, NCDN, CELF5, MIGA2, APEH, ATP5MC3, NIP7, POLR2L, ANKRD26, DNAH12, ATAD3B, TECR, ENO3, POLR2E, ORC5, RAPH1, CLPTM1L, SNX8, YDJC, NME4, INHBB,
BZW1, FBXO17, PHB1, EMC6, LSS, ZNF827, TRMT10A, ZNRD2, NEBL, FCGRT, ZDHHC12, INTS1, CCDC191, EEF1AKMT1, RWDD2B, CCNF, MAP2K5, ZNF605, PHGDH, CTSL, NFE2L1, PEPD, SIPA1L2, SDSL, ABITRAM,
ANKRD24, DOLPP1, HYAL3, ID3, SLC7A11, MYO10, MYPOP, CYB5D2, AK9, ZNF585B, NAA38, PPP2R1B, RNF170, JUN, NDUFB2, LPCAT3, PYGB, IMP3, KCNQ2, ZNF580, DDX59, COLGALT2, DDX31, LRRC17, POLR3G,
USP51, SNRPD3, SLC9A1, NT5DC2, NFU1, EFHD2, MED10, DNASE1, FBXW4, DUSP16, LONRF2, HHAT, PCLO, GCAT, DNMT3B, DNAH11, SMIM19, DDX19A, SCD, MUS81, TASOR, WARS1, SEL1L, SCYL1, NEDD4,
ADORA2B, TMEM41A, RMI1, KLHL3, MRPS12, ULBP1, DCLK2, RRM2, PGD, TPM3, PRKN, PELI3, MED31, COPS9, TOX, BAIAP2, BCL9, AARS2, COX6B1, XRN1, ZBTB20, CEP95, BAZ2B, LIG4, ELAC2,
GDF11, ATXN2L, ATP6V0B, CAPNS1, ACYP2, PRIMPOL, DDIT3, IGDCC4, CLN3, FAM162A, CFAP300, RGS20, TRIM45, KDM6B, WNT2B, SEC63, SNCAIP, LOXL4, PWP2, LSG1, DNAH6, ZBTB37, ZC3H6, MRPL2, PNPLA3,
CNTNAP3, MRM3, TUBA4A, ELOF1, ZDHHC6, RTL5, NDUFA12, MTA1, SLC38A1, NMI, TRMT2A, KNDC1, AKR7A3, ID1, CHD2, RRP7A, SLC16A1, MRPL20, HMOX1, TPST1, TSR1, PIM2, NGEF, SC5D, MIF4GD,
HSD17B7, POLR3K, TUBG1, ADGRG6, JMJD1C, MAGEA6, S100PBP, WASHC5, BOP1, VDR, GJA1, PPA2, TMEM47, RER1, RAB1C, MRPL36, ZNHIT1, TRMT61A, DHCR7, ULBP3, CLEC2D, MRPS21, KLC4, DDB2, LAGE3,
SLC7A8, SARS1, PIR, ATP5MF, DPY19L2, H2AC12, ATF5, WT1, SCG3, ACCS, LCA5, SEPSECS, LMBRD2, SPON1, IQCM, ASIC3, RDM1, KLHL24, SRSF2, COPRS, DYNC2I2, COX7B, SLC30A3, NIPA2, PLXNA4,
STEAP3, ABCA1, RNF183, RUSC1, PCYT2, TLCD2, SMIM14, ZSCAN30, PSPH, EIF4EBP1, KLHDC7B, RBM3, FGF21, FRMD8, SCRN3, HMGN5, CNTLN, PSMB4, CINP, NDUFB6, COL5A2, SORCS1, RNF213, SLC25A27, CTBS,
PTPRM, MUTYH, GLIS3, SCN4A, TBC1D5, ROR1, DBN1, TBL3, SOX6, ABCF2-H2BK1, GPT2, RNF32, PLIN3, ADRM1, SLC9A8, PABPC3, TNIK, ANAPC16, TSEN15, CNP, SNTB1, BID, ASS1, MRPL34, APOLD1,
TXNIP, SCX, HGSNAT, PTRH1, GEMIN4, SPINK5, ALDH1L2, MEF2A, TIMM8A, SNRPG, CLPB, LDHA, MLX, BCL2L2, PSMC5, FAHD2B, PTDSS1, BCLAF1, DNAH14, CEP120, FTSJ3, NUDT16L1, OAT, AKT3, ALG10,
B3GAT1, FBXL17, SLC52A1, NIBAN1, POP1, CMTM8, GEMIN5, PUF60, CHRNA5, SAPCD2, BPGM, SERF2, GGACT, L3MBTL2, FAM227B, KLHL21, FERMT2, AMT, MAGEA10, CCDC171, NFIL3, SREBF2, CEP57

Gene set: PMC9270251-mmc2.xlsx-2 Filtered DEGs Control Vs KD 2-Gene ID AR
Study: PMC9270251
